# D-ribulose-phosphate 3-epimerase activity

Organism: Saccharomyces cerevisiae S288C
Source: Gene Ontology annotations
Aspect: molecular function
Evidence codes: IBA biological aspect of ancestor; IDA direct assay; IEA electronic annotation; IMP mutant phenotype; ISS sequence or structural similarity; RCA reviewed computational analysis

Catalysis of the reaction: D-ribulose 5-phosphate = D-xylulose 5-phosphate.

Genes annotated directly (1):
- RPE1 (ribulose-phosphate 3-epimerase RPE1): enables, IDA PMID:8929392; IMP PMID:8929392; IEA; ISS; 3 more

Identifier: GO:0004750
Parent terms: is a racemase and epimerase activity, acting on carbohydrates and derivatives
